WP298 G13 Signaling Pathway
Mus musculus, miEAA, miRWalk Pathways mature

microRNAs (25):
mmu-let-7b-5p, mmu-miR-124-3p, mmu-miR-126a-3p, mmu-miR-133a-3p, mmu-miR-133a-5p, mmu-miR-134-5p, mmu-miR-136-5p, mmu-miR-148a-3p, mmu-miR-155-5p, mmu-miR-181a-5p, mmu-miR-19b-3p, mmu-miR-1a-3p, mmu-miR-223-3p, mmu-miR-297a-5p, mmu-miR-301b-3p, mmu-miR-30e-5p, mmu-miR-324-3p, mmu-miR-340-5p, mmu-miR-34b-5p, mmu-miR-362-5p, mmu-miR-511-3p, mmu-miR-541-5p, mmu-miR-758-3p, mmu-miR-7b-5p, mmu-miR-9-5p
